Organism: Arabidopsis thaliana
Source: Gene Ontology annotations
Aspect: molecular function
Evidence codes: IBA biological aspect of ancestor; IDA direct assay; IEA electronic annotation

Genes annotated directly (1):
- APG1 (S-adenosyl-L-methionine-dependent methyltransferases superfamily protein): enables, IDA PMID:14508009; IEA; IBA

GO term: 2-methyl-6-phytyl-1,4-benzoquinone methyltransferase activity
Catalysis of the reaction: 2-methyl-6-phytyl-1,4-benzoquinone + S-adenosyl-methionine = 2,3-dimethyl-6-phytyl-1,4-benzoquinone + S-adenosyl-homocysteine.
Identifier: GO:0051741
Synonyms: MPBQ methyltransferase activity
Parent terms: is a S-adenosylmethionine-dependent methyltransferase activity
